# cortical microtubule

Organism: Rattus norvegicus
Source: Gene Ontology annotations
Aspect: cellular component
Evidence codes: IEA electronic annotation; ISO sequence orthology

Arrays of microtubules underlying and connected to the plasma membrane in the cortical cytosol.

Genes annotated directly (1):
- Numa1 (nuclear mitotic apparatus protein 1): located in, IEA; ISO

Further genes annotated to more specific terms (2):
Clasp2, Pde4dip

Identifier: GO:0055028
Parent terms: is a cytoplasmic microtubule; part of cortical microtubule cytoskeleton
Child terms with annotated genes: cortical microtubule plus-end (2)
